Venous cells, Kidney
Homo sapiens, singleCellBase

Papers: Generation of Human PSC-Derived Kidney Organoids with Patterned Nephron Segments and a De Novo Vascular Network
Tissue: Kidney

Markers, PMID 31303547 (3):
NR2F2 EPHB4 NRP2
